# Testicular Neoplasms

Organism: Homo sapiens
Source: Harmonizome dataset HuGE Navigator Gene-Phenotype Associations
Set type: phenotype
Association: gene-phenotype associations by automated GWAS curation
Measurement: genetic association by text-mining

Genes (94):
ADAMTSL3, ADGRG6, AKT1, AR, ATF7IP, BAK1, BCL10, BLMH, BMP7, BRAF, CDK6, CENPW, CLPTM1L, COMT, CYP17A1, CYP19A1, CYP1A1, CYP1A2, CYP1B1, CYP3A4, CYP3A5, CYP3A7, DAZL, DICER1, DMRT1,
DND1, EFEMP1, ERCC1, ERCC2, ESR1, ESR2, FSHR, GDF5, GH1, GPER1, GSTM1, GSTP1, GSTT1, HHIP, HLA-DPB1, HLA-DQA1, HLA-DQB1, HLA-DRB1, HMGA2, HSD17B1, HSD17B4, IFNGR2, IGF1, IGF1R, IGF2,
IGFALS, IGFBP3, IL10, INHA, INHBA, INHBB, INHBC, INHBE, KITLG, KLK10, KRAS, LCORL, LHCGR, LTA, MAD1L1, PDE11A, PITX1, PPM1E, PRDM14, PTCH1, PTEN, RAD51C, RAI1, RELA, RFWD3,
RLN1, RSPO3, SERPINE1, SHBG, SMAD4, SPAG17, SPRY4, SRD5A2, SULT1A1, SULT1E1, TERT, TEX14, TGFB1, TGFBR3, TNF, UCK2, UQCC1, XRCC1, ZBTB38
